failure of bone ossification
Mus musculus (genes given as human orthologs), Harmonizome dataset MPO Gene-Phenotype Associations

failure to initiate or a block in the process of the formation of bone or of a bony substance, or the conversion of fibrous tissue or of cartilage into bone or a bony substance (Mammalian Phenotype Ontology, MP_0008274)

Link: http://www.informatics.jax.org/searches/Phat.cgi?id=MP:0008274
Set type: phenotype
Association: gene-phenotype associations from phenotyping studies of knockout mice
Measurement: association by various assays depending on phenotype

Genes (8):
FOXC1, HDAC8, HHAT, OSTM1, PDS5A, PHOSPHO1, SP7, TRIP11
